Organism: Mus musculus
Source: MSigDB 2026.2.Mm, GO molecular function

Members (51):
Aanat, Akt1, Arrb2, Bad, Cftr, Dab2ip, Ddit4, Esr1, Foxk1, H2-D1, H2-K1, H2-M10.1, H2-M10.2, H2-M10.4, H2-M2, H2-M3, H2-Q1, H2-Q10, H2-Q2, H2-Q4, H2-Q6, H2-Q7, H2-T23, Hdac7, Hspb6,
Irs2, Kcnh1, Kif13b, Klhl22, Ksr1, Nek1, Nfatc2, Pi4kb, Ppp1r12a, Prkce, Prkcz, Rbm7, Ripor1, Ripor2, Rptor, Sik1, Srpk2, Synpo2, Tbc1d22a, Tbc1d22b, Tmcc3, Trp53, Tsc2, Ywhaq, Zfp36,
Zfp36l1

Gene list: GOMF_14_3_3_PROTEIN_BINDING
14-3-3 protein binding
Exact source: GO:0071889
